Organism: Mus musculus
Source: miEAA, miRWalk Pathways mature

microRNAs (1):
- mmu-miR-340-5p

microRNA set: P02730 Asparagine and aspartate biosynthesis
